GO term: negative regulation of hair follicle development
Species: Rattus norvegicus
Database: Gene Ontology annotations
Description: Any process that stops, prevents, or reduces the frequency, rate or extent of hair follicle development.
Identifier: GO:0051799
Synonyms: down regulation of hair follicle development; down-regulation of hair follicle development; downregulation of hair follicle development
Parent terms: is a negative regulation of developmental process; is a negative regulation of multicellular organismal process; is a regulation of hair follicle development
Regulates: negatively regulates hair follicle development
Child terms with annotated genes: negative regulation of hair follicle maturation (2); negative regulation of hair follicle placode formation (1)
Aspect: biological process
Evidence codes: ISO sequence orthology

Genes annotated directly (3):
- Inhba (inhibin subunit beta A): acts upstream of or within, ISO
- Ngfr (nerve growth factor receptor): acts upstream of or within, ISO
- Smo (smoothened, frizzled class receptor): acts upstream of or within, ISO

Further genes annotated to more specific terms (3):
Cdh3, Dkk4, Fermt1
